Set: Congenital pseudoarthrosis
Species: Homo sapiens
Database: Enrichr library Rare Diseases AutoRIF ARCHS4 Predictions
Set type: genes associated with a disease
Resource: https://amp.pharm.mssm.edu/geneshot/

Genes (200):
ABCC1, ABCD1, ABL1, ACTN1, ACTN4, ADGRA2, AGRN, AKT1, AKT1S1, ANAPC2, ANKRD52, APH1A, APLP2, ATP13A3, BCAR1, BCL9L, BLTP2, BMP1, CALR, CAPN1, CAPNS1, CARM1, CAVIN1, CD151, CD276,
CD81, CDC42BPB, CDC42EP1, CENPB, CEP170B, CHPF, CHPF2, CITED2, CKAP4, CLIC4, CLMP, CLPTM1, CNOT12, COL12A1, COL16A1, COL5A1, COL6A1, COL6A2, CREB3L1, CRTAP, DAPK3, EFEMP2, EHD2, EIF4G1, EMILIN1,
EPHB4, ERF, EVC, EXT1, EXT2, FBN1, FBXL19, FGFRL1, FKBP10, FLII, FLNA, FN1, FRMD6, FSTL1, GALNT2, GANAB, GAS6, GIPC1, GNB2, GPR107, GRINA, HDLBP, HEG1, HNRNPUL1, INF2,
INPPL1, INTS1, IRAK1, ITGB1, ITGB5, KDM5C, KIRREL1, KLF16, LAMB1, LAMB2, LAMC1, LAMP1, LASP1, LMNA, LOXL2, LRP1, LRP10, LRRC59, LTBP2, LZTS2, MAFK, MAPKAPK2, MARVELD1, MGAT1, MGAT4B,
MICALL1, MMP14, MOGS, MRC2, MXRA8, MYH9, MYO1C, MYOF, NACC1, NAGLU, NCLN, NCOR2, NDST1, NECTIN2, NELFB, NIBAN2, NOTCH2, NUCB1, OGFR, OSMR, P4HB, PCDHGB5, PCNX3, PHRF1, PIEZO1,
PLCB3, PLOD1, PLXNA1, PLXNB2, PNPLA6, POFUT2, PRKCSH, PRRC2A, PTBP1, PTK7, PTPN23, PVR, PXDC1, PXDN, RAB11FIP5, RAB35, RAB5C, RARG, RCN3, REXO1, RHBDF1, RPS6KA4, RRBP1, SBNO2, SCAF1,
SCARF2, SDF4, SEC61A1, SENP3, SERPINH1, SHB, SHC1, SLC12A4, SLC1A5, SLC39A7, SLC4A2, SMG5, SNX33, SPSB1, STC2, STRN4, SUPT6H, SURF4, SYDE1, SZRD1, TAOK2, TBC1D9B, TFE3, THBS1, TIMP2,
TLN1, TMEM184B, TMEM250, TMEM63B, TNFRSF12A, TNRC18, TNS3, TPBG, TPM4, TRAM2, TRIM28, TRIP10, TRIP6, TSPAN4, U2AF2, UPF1, VASN, WDR1, WLS, ZC3H7B, ZDHHC5, ZNF469, ZNF598, ZNF865, ZYX
